GO term: phosphopyruvate hydratase complex
Species: Candida parapsilosis CDC317
Database: Gene Ontology annotations
Description: A multimeric enzyme complex, usually a dimer or an octamer, that catalyzes the conversion of 2-phospho-D-glycerate to phosphoenolpyruvate and water.
Identifier: GO:0000015
Synonyms: enolase complex
Parent terms: is a catalytic complex; part of cytosol
Aspect: cellular component
Evidence codes: IEA electronic annotation

Genes annotated directly (1):
- CPAR2_207000 (uncharacterized protein): part of, IEA
